# HSFY1 (heat shock transcription factor Y-linked 1)

Organism: Homo sapiens
Source: ChEA3 tissue library, urinary
Content: genes co-expressed with the factor in samples of this tissue

Co-expressed genes (300):
C5orf67, RP11-385J1.3, C11orf97, PDZK1, KLF17P2, RP11-322N21.2, RP11-513O17.1, RP11-192I24.1, WHR1B, RP13-210D15.9, AKR1C8, OOSP1, GLYCAM1, PDZK1P1, SMIM2, MT1DP, RP11-645C24.4, TMEM191B, ENPP7P7, TRPC5OS, CCDC179, LY6L, MEI4, AC073464.7, CLEC20A,
RP11-702H23.2, ABCB1, RP11-215A19.2, PLGLA, CNTNAP3P5, TUBB8P7, CYP4F32P, SAA4, ERICH6, BCRP1, R3HDML, YWHAEP7, CFAP99, DEFA10P, SNRPCP3, AC005041.11, OR6M3P, ST3GAL1P1, RP11-955H22.2, NIPA2P1, RP11-260N14.1, RP4-803A2.2, OR5BA1P, RNF2P1, RP11-119J18.1,
RP11-23J9.3, TPPP2, AC016700.4, RP11-211N8.3, OFD1P6Y, OR2A14, RP11-986G18.3, ENPP7P8, KRT18P34, RP11-641A6.8, SCN3A, CTD-2302A16.2, GRIFIN, LRCOL1, XXBAC-BPG32J3.20, AC010642.2, CCDC175, POLDIP2, CD177P1, BCRP4, MRPL42P4, OR2AS1P, TMED6, RPL7P60, ADAM6,
RP1-172N19.1, AC007228.8, PTP4A1P6, RP11-360D2.1, AC073135.8, CICP6, DAQB-331I12.15, ENPP7P5, SORD2P, CTB-161M19.2, NUS1P2, TRMT112P5, RP11-408E5.4, RP11-113C12.4, NXF5, RP11-690I21.3, LYPD8, HSD17B3, RP11-157L3.10, PCBP2, AC018755.18, OR2A42, DUXAP4, MUC22, CLDN34,
AC007389.1, C3orf85, SCAMP1, DFFBP1, GXYLT1P4, ETDB, ENPP7P3, NCAPGP2, IMPA1P1, DRICH1, RP11-204M4.2, LAP3, RP11-79P5.3, RP1-131F15.2, REG3G, AMD1P1, SYT14P1, RP11-203P23.2, RP11-20P5.2, RP13-210D15.4, ACOT6, FAM166AP4, ZNF705D, RP11-134E15.1, HMGN2P47,
PDXDC1, RP11-402P6.13, ZNF729, UOX, CDRT15, CMTM2, RP11-435F17.3, LRRC37A11P, GLYATL1P2, RP11-475I24.9, RP11-346J10.2, AL450992.6, OR4B2P, RP11-343C2.7, RP11-392E22.5, RP11-502M1.1, RP11-351O2.2, LILRA3, MLEC, GLYATL1P1, FIGNL2, RP11-522B15.6, SLC38A3, SAA2-SAA4, RP11-111F5.5,
FAM86B2, LIAT1, OFD1P5Y, TRIM26BP, PYY2, AC073464.11, TUBA3E, ANTXRL, GUCY2EP, AKR1C7P, AC138028.1, TRBV11-1, HNRNPA1P7, RP11-96A1.4, RP11-262H14.11, VENTXP6, KRT18P12, PDPK1, FAM25EP, RP11-65B7.2, MYLK4, MT1CP, RP11-214K3.25, RP11-265D19.6, RP11-480I12.9,
RP3-511B24.5, KIAA0040, AC005281.1, PSPC1P1, CCND2P1, RP5-875O13.6, CNTNAP3P1, ANKRD62P1, CDIPTOSP, RP4-665N4.4, RP11-267J23.4, RPL32P9, PINK1, RP11-307N16.6, CTD-2649C14.1, AC005255.5, FLVCR2, CATSPERZ, RP11-466P24.5, RP11-50E11.2, RP3-369A17.2, OR51K1P, ABHD11, OR14A2, OR6E1P,
RP1-172H20.4, HMGB1P35, OR9I3P, ASRGL1, KRASP1, RP11-388E23.3, FAM86KP, EEF1DP2, RP11-34H11.3, OR3A3, RP11-100G15.12, LMO7DN, RP11-141C7.5, ESRRAP2, HNRNPA1P9, C4BPA, FSIP1, CTC-459F4.6, CCDC196, NPPA, TEN1, OR2A4, RP11-527L4.9, PDPK2P, PLA2G15,
AGAP7P, LRRC37A6P, LINC02881, ACR, SLC25A52, RP11-605P22.1, TUBAL3, RP11-83J16.3, CTC-457E21.10, RP11-456J20.1, FTH1P8, OR2A5, RPS3AP34, RP11-335G20.7, RP11-213G2.1, RP11-51F16.9, FAM91A1, ACSM5P1, MED28P2, ABCC6P1, RAB40AL, CDRT15P1, ALG1L9P, FAM25BP, RP11-119D9.4,
OR2A9P, C14orf180, HMGN2P36, DPPA2P4, OR10G2, CCPG1, RP11-73B2.6, HNRNPCP2, TMEM61, TMEM139, RP11-10K17.3, GLUD1P6, AC103563.7, FAM187A, ABHD16A, RP11-368M16.7, ENPP7P14, OR7E47P, RP11-23J9.6, CR848007.2, RP11-100G15.10, OR10Y1P, NUPR2, OR52V1P, OR2A1,
PRSS51, IGKJ2, AC144568.4, RNASE3, KRTAP5-11, CYP4F25P, FGL1, KRT128P, CTD-2666L21.1, RP11-84A14.6, FRG1JP, RP5-1061H20.3, PDE4DIPP4, FTH1P11, CYP2G1P, UBXN8, PRR13P5, HMGN2P27, NUTF2P2, FGF7P2, ANKRD20A7P, MED28P7, RP11-6L6.2, RP11-104G3.2, ZBTB45P1
